Organism: Gallus gallus
Source: miRDB v6.0
Method: targets predicted by MirTarget, scored from 50 to 100; a score above 80 is most likely real

Predicted targets, score 80 to 90 (5):
MAPK15, PWP1, PUS7, UTRN, RSRC2

Transcript models since retired from RefSeq, score 80 or more (11):
XM_015275289, XM_015275290, XM_015275293, XM_015284306, XM_015284307, XM_015284308, XM_015294960, XM_015294961, XM_015294962, XM_015294963, XM_015294964

microRNA: gga-miR-3524a
